Organism: Homo sapiens
Source: Enrichr library lncHUB lncRNA Co-Expression
Set type: genes whose expression correlates most with the named gene across public RNA-seq samples
Resource: https://amp.pharm.mssm.edu/lnchub/

Genes (100):
- SPDYE21 (speedy/RINGO cell cycle regulator family member E21)
- SSH2 (slingshot protein phosphatase 2)
- CD33 (CD33 molecule)
- MXD1 (MAX dimerization protein 1)
- MCTP1 (multiple C2 and transmembrane domain containing 1)
- SLFNL1 (schlafen like 1)
- PEAK3 (PEAK family member 3)
- LILRA1 (leukocyte immunoglobulin like receptor A1)
- NLRC4 (NLR family CARD domain containing 4)
- NCF2 (neutrophil cytosolic factor 2)
- MNDA (myeloid cell nuclear differentiation antigen)
- CD300C (CD300c molecule)
- USP15 (ubiquitin specific peptidase 15)
- MKNK1 (MAPK interacting serine/threonine kinase 1)
- MCL1 (MCL1 apoptosis regulator, BCL2 family member)
- MYD88 (MYD88 innate immune signal transduction adaptor)
- BIN2 (bridging integrator 2)
- ADAMTSL4 (ADAMTS like 4)
- SIRPB1 (signal regulatory protein beta 1)
- NBPF19 (NBPF member 19)
- FES (FES proto-oncogene, tyrosine kinase)
- VSIR (V-set immunoregulatory receptor)
- DENND3 (DENN domain containing 3)
- PIK3R6 (phosphoinositide-3-kinase regulatory subunit 6)
- OSCAR (osteoclast associated Ig-like receptor)
- TLR2 (toll like receptor 2)
- TBC1D2B (TBC1 domain family member 2B)
- HK3 (hexokinase 3)
- EBLN2 (endogenous Bornavirus like nucleoprotein 2)
- NFAM1 (NFAT activating protein with ITAM motif 1)
- PIEZO1 (piezo type mechanosensitive ion channel component 1 (Er blood group))
- DOCK8 (dedicator of cytokinesis 8)
- CD300LF (CD300 molecule like family member f)
- LILRB2 (leukocyte immunoglobulin like receptor B2)
- GLIPR1 (GLI pathogenesis related 1)
- ITGAM (integrin subunit alpha M)
- ATG16L2 (autophagy related 16 like 2)
- CEACAM4 (CEA cell adhesion molecule 4)
- BNIP2 (BCL2 interacting protein 2)
- ARRDC5 (arrestin domain containing 5)
- DPYD (dihydropyrimidine dehydrogenase)
- LAIR1 (leukocyte associated immunoglobulin like receptor 1)
- DPEP2 (dipeptidase 2)
- ADCY7 (adenylate cyclase 7)
- CR1 (complement C3b/C4b receptor 1 (Knops blood group))
- CSF3R (colony stimulating factor 3 receptor)
- AGO4 (argonaute RISC component 4)
- SYNE3 (spectrin repeat containing nuclear envelope family member 3)
- DIAPH1 (diaphanous related formin 1)
- LILRB3 (leukocyte immunoglobulin like receptor B3)
- HACD4 (3-hydroxyacyl-CoA dehydratase 4)
- P2RX1 (purinergic receptor P2X 1)
- RASGRP4 (RAS guanyl releasing protein 4)
- SPI1 (Spi-1 proto-oncogene)
- DCUN1D3 (defective in cullin neddylation 1 domain containing 3)
- GAB3 (GRB2 associated binding protein 3)
- STX11 (syntaxin 11)
- CLEC12A (C-type lectin domain family 12 member A)
- RIC1 (RIC1 partner of RAB6A GEF complex)
- EHBP1L1 (EH domain binding protein 1 like 1)
- RGS18 (regulator of G protein signaling 18)
- SPDYE2 (speedy/RINGO cell cycle regulator family member E2)
- PLCB2 (phospholipase C beta 2)
- TMEM71 (transmembrane protein 71)
- SPN (sialophorin)
- CYBB (cytochrome b-245 beta chain)
- SPDYE6 (speedy/RINGO cell cycle regulator family member E6)
- DOCK2 (dedicator of cytokinesis 2)
- SRGN (serglycin)
- MS4A4E (membrane spanning 4-domains A4E)
- IL17RA (interleukin 17 receptor A)
- DOCK5 (dedicator of cytokinesis 5)
- EVI2B (ecotropic viral integration site 2B)
- NLRP3 (NLR family pyrin domain containing 3)
- CCDC200 (coiled-coil domain containing 200)
- FMNL1 (formin like 1)
- EMILIN2 (elastin microfibril interfacer 2)
- MYO1F (myosin IF)
- NCKAP1L (NCK associated protein 1 like)
- ARNT (aryl hydrocarbon receptor nuclear translocator)
- IL6R (interleukin 6 receptor)
- NUTM2G (NUT family member 2G)
- MAPK14 (mitogen-activated protein kinase 14)
- NAIP (NLR family apoptosis inhibitory protein)
- LILRA6 (leukocyte immunoglobulin like receptor A6)
- FGR (FGR proto-oncogene, Src family tyrosine kinase)
- TLR8 (toll like receptor 8)
- MAP3K8 (mitogen-activated protein kinase kinase kinase 8)
- CFP (complement factor properdin)
- PLEK (pleckstrin)
- NABP1 (nucleic acid binding protein 1)
- MEFV (MEFV innate immunity regulator, pyrin)
- WDFY2 (WD repeat and FYVE domain containing 2)
- SERPINB8 (serpin family B member 8)
- SIRPB2 (signal regulatory protein beta 2)
- LATS2 (large tumor suppressor kinase 2)
- RREB1 (ras responsive element binding protein 1)
- IRAK3 (interleukin 1 receptor associated kinase 3)
- SPDYE2B (speedy/RINGO cell cycle regulator family member E2B)
- ADGRE2 (adhesion G protein-coupled receptor E2)

Gene list: ADAMTSL4-AS2
